GO term: ruffle organization
Species: Homo sapiens
Database: Gene Ontology annotations
Description: A process that is carried out at the cellular level which results in the assembly, arrangement of constituent parts, or disassembly of a ruffle, a projection at the leading edge of a crawling cell.
Identifier: GO:0031529
Synonyms: ruffle organisation
Parent terms: is a plasma membrane bounded cell projection organization
Child terms with annotated genes: ruffle assembly (7)
Aspect: biological process
Evidence codes: IC inferred by curator; IDA direct assay; IEA electronic annotation; IMP mutant phenotype; ISS sequence or structural similarity; TAS traceable author statement

Genes annotated directly (12):
- ARFIP2 (ARF interacting protein 2): involved in, TAS PMID:9312003
- CARMIL1 (capping protein regulator and myosin 1 linker 1): involved in, IMP PMID:19846667
- CCL21 (C-C motif chemokine ligand 21): involved in, IDA PMID:15569314
- CCR7 (C-C motif chemokine receptor 7): involved in, IC PMID:15569314
- CORO1B (coronin 1B): involved in, IDA PMID:16027158
- CSF1R (colony stimulating factor 1 receptor): involved in, ISS; IEA
- CYFIP1 (cytoplasmic FMR1 interacting protein 1): involved in, ISS
- LIMA1 (LIM domain and actin binding 1): involved in, IDA PMID:12566430; IEA
- PLEK (pleckstrin): involved in, IDA PMID:10497244
- PLEKHA1 (pleckstrin homology domain containing A1): involved in, IDA PMID:15485858
- RAC1 (Rac family small GTPase 1): involved in, TAS PMID:9312003
- TPM1 (tropomyosin 1): involved in, ISS PMID:15897890

Further genes annotated to more specific terms (6):
- PIP5K1A (phosphatidylinositol-4-phosphate 5-kinase type 1 alpha)
- INPP5K (inositol polyphosphate-5-phosphatase K)
- BAG4 (BAG cochaperone 4)
- AIF1 (allograft inflammatory factor 1)
- AIF1L (allograft inflammatory factor 1 like)
- ARF6 (ARF GTPase 6)
